PD005458
Homo sapiens, Probes & Drugs

Targets (4):
- F10 (coagulation factor X): biochemical pActivity 6.16
- F11 (coagulation factor XI): biochemical pActivity 6.6
- F7 (coagulation factor VII): biochemical pActivity 6.02
- F9 (coagulation factor IX): biochemical pActivity 7.29
